Relations of Homo sapiens TXNDC5 in MSigDB transcription factor motif sets, through Pathway Commons

TXNDC5 has its expression controlled by ZNF384.